Organism: Rattus norvegicus
Source: Gene Ontology annotations
Aspect: cellular component
Evidence codes: IBA biological aspect of ancestor; IDA direct assay; IEA electronic annotation; ISO sequence orthology; ISS sequence or structural similarity; TAS traceable author statement

Genes annotated directly (135):
- Actn1 (actinin, alpha 1): located in, IDA PMID:12223541
- Adam10 (ADAM metallopeptidase domain 10): located in, IDA (part of hippocampal neuron) PMID:17301176
- Add1 (adducin 1): located in, IDA PMID:8624703
- Adrb2 (adrenoceptor beta 2): located in, IDA PMID:11441182
- Akap5 (A-kinase anchoring protein 5): is active in, IBA | located in, IDA PMID:15951119
- Apba1 (amyloid beta precursor protein binding family A member 1): is active in, IBA | part of, IDA PMID:25378388
- Apbb1 (amyloid beta precursor protein binding family B member 1): located in, IDA PMID:16330549
- Arfgef2 (ARF guanine nucleotide exchange factor 2): located in, IDA PMID:15198677
- Arhgap33 (Rho GTPase activating protein 33): located in, IDA PMID:24003235
- Arpc2 (actin related protein 2/3 complex, subunit 2): located in, IDA PMID:18509026
- Arrb1 (arrestin, beta 1): located in, IDA PMID:1517224
- Arrb2 (arrestin, beta 2): located in, IDA PMID:1517224
- Atp1a2 (ATPase Na+/K+ transporting subunit alpha 2): located in, IDA PMID:11950769
- Baiap2 (BAR/IMD domain containing adaptor protein 2): located in, IDA PMID:15758177
- Bloc1s6 (biogenesis of lysosomal organelles complex 1 subunit 6): is active in, IEA
- Cald1 (caldesmon 1): located in, IDA PMID:11134639; IDA PMID:18582438
- Canx (calnexin): located in, IDA PMID:1331857
- Capzb (capping actin protein of muscle Z-line subunit beta): located in, IDA PMID:20545768
- Cdk5r1 (cyclin-dependent kinase 5 regulatory subunit 1): located in, IDA PMID:12223541
- Cfl1 (cofilin 1): located in, IDA PMID:24760020
- Chrna7 (cholinergic receptor nicotinic alpha 7 subunit): located in, IDA PMID:12077196
- Cnn3 (calponin 3): located in, IDA PMID:11134639; IDA PMID:18582438
- Comt (catechol-O-methyltransferase): located in, IDA PMID:7617303
- Cript (CXXC repeat containing interactor of PDZ3 domain): located in, IDA PMID:9581762; IEA
- Cryab (crystallin, alpha B): located in, IDA PMID:22617993
- Ctnnd1 (catenin delta 1): located in, IDA PMID:12727444
- Cttn (cortactin): located in, IDA PMID:23536706; IEA
- Cyfip1 (cytoplasmic FMR1 interacting protein 1): located in, IDA PMID:24667445
- Cyp19a1 (cytochrome P450, family 19, subfamily a, polypeptide 1): located in, IDA PMID:14694190
- Dbn1 (drebrin 1): located in, IDA PMID:12878700
- Ddn (dendrin): located in, TAS PMID:8915891; TAS PMID:9073398
- Dlg3 (discs large MAGUK scaffold protein 3): located in, IDA PMID:21509195
- Dlg4 (discs large MAGUK scaffold protein 4): located in, IDA PMID:21509195; IDA PMID:26679993; IDA PMID:30021165; ISS (part of hippocampal neuron); 2 more
- Dlgap2 (DLG associated protein 2): located in, IDA PMID:24003235
- Dlgap3 (DLG associated protein 3): located in, IDA PMID:15207911
- Dnajb1 (DnaJ heat shock protein family (Hsp40) member B1): located in, IDA PMID:9878698
- Dnm3 (dynamin 3): located in, IDA PMID:17880892
- Dock4 (dedicator of cytokinesis 4): located in, IDA PMID:23536706
- Drd1 (dopamine receptor D1): located in, IDA PMID:11818555; ISO
- Drd2 (dopamine receptor D2): located in, IDA PMID:7623147
- Drd4 (dopamine receptor D4): located in, IDA PMID:10819901; IDA PMID:11902112
- Drd5 (dopamine receptor D5): located in, IDA PMID:21749912
- Dtnbp1 (dystrobrevin binding protein 1): located in, IDA PMID:20531346; ISS; ISO
- Dvl1 (dishevelled segment polarity protein 1): located in, IDA (part of hippocampal neuron) PMID:21670302
- Eef2k (eukaryotic elongation factor-2 kinase): located in, IDA (part of cerebral cortex) PMID:12711090
- Epha4 (Eph receptor A4): located in, IDA PMID:19086003; IDA (part of hippocampal neuron) PMID:24658113
- Ephb2 (Eph receptor B2): located in, IDA PMID:16394100
- Fmr1 (fragile X messenger ribonucleoprotein 1): located in, IDA PMID:9030614; IDA PMID:9144248; IEA; ISO
- Fus (Fus RNA binding protein): located in, IDA PMID:15843054
- Gabbr1 (gamma-aminobutyric acid type B receptor subunit 1): located in, IDA PMID:16983643
- Gphn (gephyrin): is active in, IEA; ISO
- Gria1 (glutamate ionotropic receptor AMPA type subunit 1): is active in, IBA | located in, IDA PMID:12077196; IDA PMID:16338934; IDA (part of hippocampal neuron) PMID:20032460; IDA PMID:23844251; 2 more
- Gria2 (glutamate ionotropic receptor AMPA type subunit 2): is active in, IBA | located in, IDA PMID:11348590; IDA PMID:12077196; IDA PMID:16157387; IDA PMID:17207780; 1 more
- Gria3 (glutamate ionotropic receptor AMPA type subunit 3): is active in, IBA | located in, IDA PMID:11348590; IDA PMID:12077196; IDA PMID:17207780; IEA
- Gria4 (glutamate ionotropic receptor AMPA type subunit 4): is active in, IBA | located in, IDA (part of hippocampal neuron) PMID:20032460; IEA
- Grin1 (glutamate ionotropic receptor NMDA type subunit 1): located in, IDA PMID:17207780; IEA; ISO
- Grin2a (glutamate ionotropic receptor NMDA type subunit 2A): located in, IDA PMID:16221859; IDA PMID:26679993; IEA
- Grin2b (glutamate ionotropic receptor NMDA type subunit 2B): located in, IDA PMID:17207780
- Grip1 (glutamate receptor interacting protein 1): located in, IDA PMID:17626212
- Grk2 (G protein-coupled receptor kinase 2): located in, IDA PMID:1403099
- Grk3 (G protein-coupled receptor kinase 3): located in, IDA PMID:1403099
- Grm1 (glutamate metabotropic receptor 1): located in, IDA PMID:18582438
- Grm5 (glutamate metabotropic receptor 5): located in, IDA PMID:18582438
- Gsk3b (glycogen synthase kinase 3 beta): located in, IDA PMID:17329210
- Hnrnpk (heterogeneous nuclear ribonucleoprotein K): located in, IDA PMID:24990929
- Homer1 (homer scaffold protein 1): located in, IDA PMID:30021165; IEA
- Hspa8 (heat shock protein family A (Hsp70) member 8): located in, IDA PMID:11230095
- Igf2bp1 (insulin-like growth factor 2 mRNA binding protein 1): located in, IDA PMID:12716932; IEA
- Itpka (inositol-trisphosphate 3-kinase A): located in, IDA PMID:19890013
- Itsn1 (intersectin 1): located in, IDA PMID:19258322
- Kcna4 (potassium voltage-gated channel subfamily A member 4): is active in, IBA | located in, IDA (part of neocortex; part of pyramidal neuron; part of hippocampal field; part of pyramidal neuron) PMID:14615029
- Kcnd2 (potassium voltage-gated channel subfamily D member 2): is active in, IBA | located in, IDA PMID:16141270; IDA PMID:9070739; IEA; ISO
- Kcnj2 (potassium inwardly-rectifying channel, subfamily J, member 2): located in, IDA PMID:18076085
- Kcnn2 (potassium calcium-activated channel subfamily N member 2): is active in, IBA | located in, IDA PMID:21521760; ISO
- Lama2 (laminin subunit alpha 2): located in, IDA PMID:9295190
- Lpar1 (lysophosphatidic acid receptor 1): located in, IDA PMID:16638019
- Lrrc15 (leucine rich repeat containing 15): located in, IDA PMID:18582438
- Lrrc7 (leucine rich repeat containing 7): located in, IDA PMID:8824323; IEA
- Lzts1 (leucine zipper tumor suppressor 1): is active in, IBA | located in, IDA PMID:12415013; IDA PMID:15703396; IEA
- Lzts3 (leucine zipper tumor suppressor family member 3): is active in, IBA | located in, IDA PMID:16522626; IEA
- Marcks (myristoylated alanine rich protein kinase C substrate): located in, IDA PMID:2332803
- Mob4 (MOB family member 4, phocein): located in, IDA PMID:11251078
- Mt3 (metallothionein 3): located in, IDA PMID:8911664
- Mtmr2 (myotubularin related protein 2): located in, IDA PMID:20410104
- Mylk2 (myosin light chain kinase 2): located in, IDA PMID:16515842
- Myo5b (myosin Vb): located in, IDA PMID:16338934
- Ncoa2 (nuclear receptor coactivator 2): located in, IDA PMID:11007883
- Negr1 (neuronal growth regulator 1): located in, IDA PMID:12617969
- Nlgn1 (neuroligin 1): located in, IDA (part of hippocampal neuron) PMID:15519238
- Nr3c1 (nuclear receptor subfamily 3, group C, member 1): located in, IDA PMID:21179518
- Ntrk2 (neurotrophic receptor tyrosine kinase 2): is active in, IBA | located in, IDA PMID:18582438
- Ntsr1 (neurotensin receptor 1): located in, IDA PMID:9763490
- Numb (NUMB, endocytic adaptor protein): located in, IDA PMID:16394100
- Opcml (opioid binding protein/cell adhesion molecule-like): located in, IDA PMID:12617969
- P2rx2 (purinergic receptor P2X 2): located in, IDA PMID:11160443
- P2rx3 (purinergic receptor P2X 3): located in, IDA PMID:9721930
- P2rx4 (purinergic receptor P2X 4): located in, IDA PMID:11160443
- P2rx6 (purinergic receptor P2X 6): located in, IDA PMID:11160443
- Palmd (palmdelphin): located in, IDA PMID:16323283; IEA
- Pdlim4 (PDZ and LIM domain 4): located in, IDA PMID:15456832; IEA
- Pdyn (prodynorphin): located in, IDA PMID:16966485
- Pgr (progesterone receptor): located in, IDA PMID:18720413
- Pick1 (protein interacting with PRKCA 1): located in, IDA PMID:11007883
- Ppp1ca (protein phosphatase 1 catalytic subunit alpha): located in, IDA PMID:7724573
- Ppp1cc (protein phosphatase 1 catalytic subunit gamma): located in, IDA PMID:7724573
- Ppp1r2 (protein phosphatase 1, regulatory (inhibitor) subunit 2): located in, IDA PMID:12270929
- Ppp1r9a (protein phosphatase 1, regulatory subunit 9A): located in, IDA PMID:15473970
- Ppp1r9b (protein phosphatase 1, regulatory subunit 9B): located in, IDA PMID:15135218; IEA
- Prkar2b (protein kinase cAMP-dependent type II regulatory subunit beta): located in, ISS (part of hippocampal neuron); IEA; ISO
- Pten (phosphatase and tensin homolog): located in, IDA PMID:20628354; IEA
- Ptprz1 (protein tyrosine phosphatase, receptor type Z1): located in, IDA PMID:15982644
- Rapgef4 (Rap guanine nucleotide exchange factor 4): located in, IDA PMID:19734897
- Rgs10 (regulator of G-protein signaling 10): located in, IDA PMID:15593368
- Rhoa (ras homolog family member A): is active in, IBA | located in, IDA PMID:26738857
- Rph3a (rabphilin 3A): located in, IDA PMID:26679993; IEA
- Shank1 (SH3 and multiple ankyrin repeat domains 1): is active in, IBA | located in, IDA PMID:15496675; IEA; ISO
- Shank3 (SH3 and multiple ankyrin repeat domains 3): is active in, IBA | located in, IEA
- Sipa1l1 (signal-induced proliferation-associated 1 like 1): located in, IDA PMID:11502259; IDA PMID:15703396
- Slc1a1 (solute carrier family 1 member 1): located in, IDA (part of hippocampal neuron; part of CA1 field of hippocampus; part of asymmetric synapse; part of hippocampal neuron; part of CA3 field of hippocampus) PMID:10701825; IDA (part of pyramidal neuron) PMID:9542890
- Slc1a2 (solute carrier family 1 member 2): located in, IDA PMID:11950769
- Slc1a3 (solute carrier family 1 member 3): located in, IDA PMID:11950769
- Slc8a1 (solute carrier family 8 member A1): located in, IDA PMID:16914199
- Slc8a2 (solute carrier family 8 member A2): located in, IDA PMID:16914199; IEA
- Slc8a3 (solute carrier family 8 member A3): located in, IDA PMID:16914199; IEA
- Srgap2 (SLIT-ROBO Rho GTPase activating protein 2): is active in, IBA; IEA; ISO | located in, IEA
- Strn (striatin): located in, IDA PMID:8769426; IEA
- Strn4 (striatin 4): located in, IDA PMID:18466332
- Syndig1 (synapse differentiation inducing 1): located in, IDA PMID:20152115; IEA
- Syne1 (spectrin repeat containing nuclear envelope protein 1): located in, IDA PMID:15541315
- Syt11 (synaptotagmin 11): located in, IDA (part of hippocampal neuron) PMID:22960622
- Tanc2 (tetratricopeptide repeat, ankyrin repeat and coiled-coil containing 2): is active in, IBA | located in, IDA PMID:30021165; IEA; ISO
- Tenm2 (teneurin transmembrane protein 2): located in, IDA PMID:21724987; IEA
- Tiam1 (TIAM Rac1 associated GEF 1): located in, IDA PMID:16474385
- Zfp804a (zinc finger protein 804A): located in, IDA (part of cerebral cortex neuron) PMID:27837918; IEA; ISO
- Zmynd8 (zinc finger, MYND-type containing 8): located in, IDA PMID:24117785

Genes annotated directly: located in, ISS; IEA; ISO (7):
- Arc (activity-regulated cytoskeleton-associated protein)
- Camk2a (calcium/calmodulin-dependent protein kinase II alpha)
- Cnih2 (cornichon family AMPA receptor auxiliary protein 2)
- Cttnbp2 (cortactin binding protein 2)
- Nr1d1 (nuclear receptor subfamily 1, group D, member 1)
- Rgs14 (regulator of G-protein signaling 14)
- Shank2 (SH3 and multiple ankyrin repeat domains 2)

Genes annotated directly: located in, IEA; ISO (11):
Adora1, Arf4, Frmpd4, Fxr1, Grm3, Myl7, Neurl1, Ppfia2, Ppp3ca, Ptchd1, Ptpro

Genes annotated directly: located in, IEA (22):
Abhd17a Abhd17b Abhd17c Abr Adgrb1 Anks1b Bcr Espn Farp1 Gpm6a Grip2 Hap1 Map1b Ngfr Nlgn2 Nos1 Nrgn Palm Prrt2 Septin11 Sorcs2 Synpo

Genes annotated directly: is active in, IBA | located in, IEA; ISO (4):
Arhgap44, Grid2, Ophn1, Sez6

Genes annotated directly: is active in, ISO (7):
- Abi2 (abl-interactor 2)
- Cyth2 (cytohesin 2)
- Gabra1 (gamma-aminobutyric acid type A receptor subunit alpha 1)
- Gabrb2 (gamma-aminobutyric acid type A receptor subunit beta 2)
- Gabrb3 (gamma-aminobutyric acid type A receptor subunit beta 3)
- Gabrg2 (gamma-aminobutyric acid type A receptor subunit gamma 2)
- Zdhhc12 (zDHHC palmitoyltransferase 12)

Genes annotated directly: located in, ISO (22):
Pde4b, Grid2ip, Snx1, App, Abl2, Myh10, Itgb1, Mpp2, Psd, Cd3e, Rgs19, Als2, Asic2, Fcgr2b, Dip2a, Dgki, Dock10, Stx4, Gipc1, Lrrc4, Asap1, Fbxo2

Genes annotated directly: is active in, IBA (5):
Apba2, Apba3, Grid1, Kcnd1, Kcnd3

Shown not to apply (1):
- Crhr1 (corticotropin releasing hormone receptor 1): located in, IDA PMID:12911751

Further genes annotated to more specific terms (27):
Aplp2, Atp1a3, Atp2b1, Atp2b2, Atp6ap2, Cacna1s, Clcn2, Clstn1, Dagla, Gper1, Hpca, Icam5, Itga8, Kcnc3, Nsf, Oprd1, Oprm1, Ppfia1, Ppp1r1b, Rgs7bp, Shisa6, Shisa7, Shisa9, Slc9a5, Sri,
Tacr3, Trpv1

GO term: dendritic spine
A small, membranous protrusion from a dendrite that forms a postsynaptic compartment, typically receiving input from a single presynapse. They function as partially isolated biochemical and an electrical compartments. Spine morphology is variable:they can be thin, stubby, mushroom, or branched, with a continuum of intermediate morphologies. They typically terminate in a bulb shape, linked to the dendritic shaft by a restriction. Spine remodeling is though to be involved in synaptic plasticity.
Identifier: GO:0043197
Synonyms: dendrite spine
Parent terms: is a neuron spine; is a postsynapse; part of dendrite
Child terms with annotated genes: dendritic spine membrane (21); dendritic spine neck (10); dendritic spine head (18); dendritic spine cytoplasm (3); spine apparatus (9)
